DBX1 (Homo sapiens): relations recorded in curated interaction databases

DBX1 interacts with APOC1 (BioGRID) [PMID 32296183]; TNFSF14 (IntAct) [PMID 33179750].